Gene set: ion
Species: Homo sapiens
Database: Harmonizome dataset GeneRIF Biological Term Annotations
Set type: biological term
Association: gene-biological term associations from literature-supported statements describing functions of genes
Measurement: association by literature curation

Genes (285):
ACE, ADCY7, ADORA2A, AGTR1, AGTR2, AHCYL1, ALPP, ANG, ANO2, ANO6, ANTXR2, ANXA4, APEX1, APP, AQP1, AQP4, AQP5, ARF6, ARG1, ASAP3, ASIC1, ASIC2, ASIC3, ATP1A2, ATP2C1,
B2M, BCHE, BEST1, BIRC5, C1QA, C1QB, C1QC, CA1, CA2, CA6, CA9, CACNA1A, CACNA1H, CACNA2D1, CALHM1, CALM1, CAPN2, CATSPER1, CAV1, CCR6, CCS, CD38, CDH1, CDK2, CDK5,
CDKN2A, CERS2, CFTR, CLCA1, CLCN2, CLCN4, CLCN5, CLDN2, CLDN4, CLIC1, CLIC3, CNGA3, CNNM4, COL1A1, COPS5, CORO1A, CP, CRHR1, CRHR2, CTH, CTNNBIP1, CTRC, CXCL12, DLG1, DLG4,
DMC1, DNASE1, DNMT1, DNMT3A, DNMT3B, DYT7, EGFR, ENKUR, EPS8, F2RL1, FBXW4, FECH, FEN1, FKBP1B, FLNA, FPR2, FXYD1, FXYD2, GABRA1, GABRB2, GABRG2, GCH1, GJB2, GJD2, GLRA1,
GLRA3, GLRB, GNAI2, GNRH1, GPR39, GRIK1, GRIK2, GRIN1, GRIN2A, GRIN3A, GUCA2A, HCN4, HDAC8, HIF1A, HOXD9, HPCA, HPX, HRG, HTN3, HTR3A, HVCN1, IAPP, IDH3G, IFNG, IGFBP1,
IL6, INS, ITGA1, ITGA4, ITGB3, ITGB7, KCNA2, KCNA3, KCNA5, KCNC1, KCNC2, KCNE1, KCNH2, KCNH5, KCNJ1, KCNK1, KCNK4, KCNMA1, KCNMB1, KCNQ1, KCNQ2, KCNT2, KIF5B, KL, KLHL3,
LANCL1, LCP2, LIN7B, MBP, MCOLN1, MCOLN3, MMP8, MT1E, MT2A, MYOCD, NDRG2, NEDD4, NEDD4L, NGF, NLRC5, NLRP3, NPHS2, NPY2R, OPN4, OPRD1, ORAI1, ORAI3, P2RX1, P2RX2, P2RX4,
P2RX5, P2RX7, P2RY6, PARP1, PCNA, PIEZO2, PITX2, PKD1L2, PKD1L3, PKD2, PLCB3, PLN, PMS2, PON1, POPDC1, PPM1A, PPM1D, PRKCA, PRKCZ, PRNP, PSMD7, PSPH, PTGER4, PTGS2, PTH,
PTK2B, PTPN1, RACK1, RAPGEF3, RGS14, RNASEH1, RTN1, RYR1, RYR2, SCN1A, SCN2A, SCN4A, SCN5A, SCN8A, SCNN1A, SCNN1G, SERPINF1, SGK1, SIGMAR1, SIRT2, SLC11A2, SLC12A1, SLC12A2, SLC12A5, SLC12A6,
SLC1A1, SLC24A3, SLC26A3, SLC26A4, SLC26A9, SLC40A1, SLC44A1, SLC4A4, SLC6A4, SLC9A1, SLC9A5, SLC9A8, SNCA, SOD1, SRF, STIM1, STOM, STOML1, STOML2, STRA6, TAC3, TF, TFRC, THAP1, TIMM50,
TLX2, TNNC1, TOP2A, TOP2B, TOR1A, TP53BP1, TRPA1, TRPC1, TRPC5, TRPC6, TRPC7, TRPM1, TRPM2, TRPM3, TRPM4, TRPM5, TRPM6, TRPM7, TRPM8, TRPV1, TRPV2, TRPV4, TRPV6, TSC22D3, TYR,
UBR4, UMOD, VDAC1, VEGFA, VHL, WNK1, WNK3, WNK4, ZAP70, ZFP36
